mmu-miR-3063-5p
Mus musculus, DIANA-TarBase v9

Targets supported by HITS-CLIP (4):
Fam8a1, Phf19, Prkar1a, Taok1
